Organism: Homo sapiens
Source: Human Reference Atlas ASCT+B tables
Organ: thymus
References: https://doi.org/10.1126/science.aay3224

Gene markers (10):
- S100A4 (S100 calcium binding protein A4)
- VCAN (versican)
- S100A8 (S100 calcium binding protein A8)
- FCN1 (ficolin 1)
- CD52 (CD52 molecule)
- S100A6 (S100 calcium binding protein A6)
- S100A12 (S100 calcium binding protein A12)
- S100A9 (S100 calcium binding protein A9)
- CTSS (cathepsin S)
- LYZ (lysozyme)

Cell type: monocyte, thymus
Located in: corticomedullary boundary of thymus
